# lung cancer (part 2 of 3)

Organism: Mus musculus
Source: Rat Genome Database disease ontology annotations
Further genes annotated only to more specific terms: 1060
Evidence codes: HEP high-throughput expression pattern; IAGP association of genotype and phenotype; IDA direct assay; IEP expression pattern; IGI genetic interaction; IMP mutant phenotype; ISO sequence orthology

A respiratory system cancer that is located in the lung.

Genes annotated directly, continued:
- Smad9: ISO from ClinVar PMID:21515830
- Snx10: ISO from ClinVar PMID:25741868
- Sod2: ISO PMID:15213518
- Sos1: ISO from ClinVar PMID:10675333
- Sox30: ISO PMID:25435374 | exacerbates, ISO PMID:25435374
- Sox9: ISO from ClinVar; ISO PMID:31221478 | disease progression, ISO PMID:31221478
- Sp110: ISO from ClinVar PMID:25741868
- Spag1: ISO from ClinVar PMID:25741868
- Sparc: ISO from ClinVar PMID:25741868
- Sptan1: ISO from ClinVar PMID:25741868
- Sptbn2: ISO from ClinVar PMID:25741868
- Srsf6: ISO PMID:23132731
- Stac3: ISO from ClinVar PMID:25741868
- Stap1: ISO from ClinVar PMID:25741868
- Stat1: ISO from ClinVar PMID:25741868
- Stat3: ISO from ClinVar PMID:28492532
- Stim1: ISO from ClinVar | ameliorates, ISO PMID:27863410
- Stra6: ISO from ClinVar PMID:28492532
- Sult1a1: ISO PMID:14688021
- Sun2: ISO from ClinVar PMID:25741868
- Syt2: ISO from ClinVar PMID:25741868
- Szt2: ISO from ClinVar PMID:25741868
- Taf1: ISO from ClinVar PMID:25741868
- Taf15: ISO from ClinVar PMID:25741868
- Taldo1: ISO from ClinVar PMID:25741868
- Tbc1d24 (TBC1 domain family, member 24): ISO from ClinVar PMID:16199547
- Tbc1d8b: ISO from ClinVar PMID:25741868
- Tbk1: ISO from ClinVar PMID:25741868
- Tbx6: ISO from ClinVar PMID:28492532
- Tbxas1: ISO from ClinVar PMID:25741868
- Tctn1: ISO from ClinVar PMID:25741868
- Tecpr2: ISO from ClinVar PMID:25741868
- Tert: ISO from ClinVar; ISO PMID:10969652
- Tfg: ISO from ClinVar PMID:25741868
- Tgm1: ISO from ClinVar PMID:10914678
- Thada: ISO from ClinVar PMID:25741868
- Tlr7: ISO from ClinVar PMID:25741868
- Tmem237: ISO from ClinVar PMID:25741868
- Tmem67: ISO from ClinVar PMID:16199547
- Tnc: ISO from ClinVar; ISO PMID:16928692
- Tnfaip3 (tumor necrosis factor, alpha-induced protein 3): ISO from ClinVar PMID:25741868
- Tnfrsf1a (tumor necrosis factor receptor superfamily, member 1a): ISO from ClinVar PMID:25741868
- Tnni2: ISO from ClinVar PMID:25741868
- Tnxb: ISO from ClinVar PMID:23620400
- Top2b: ISO from ClinVar PMID:28492532
- Trappc9: ISO from ClinVar PMID:25741868
- Triobp: ISO from ClinVar PMID:25741868
- Trmu: ISO from ClinVar PMID:25741868
- Trp53: ISO from ClinVar PMID:10713666
- Trp53bp2: ISO from ClinVar PMID:28492532
- Trp63: ISO from ClinVar; ISO PMID:29193083
- Trp73: ISO PMID:11139314 | susceptibility, ISO PMID:32063627
- Trpc4: susceptibility, ISO PMID:27617218
- Trpc7: susceptibility, ISO PMID:27617218
- Trpv4: ISO from ClinVar PMID:25741868
- Tsc2: ISO from ClinVar PMID:25741868
- Tspan7: ISO from ClinVar PMID:25741868
- Ttn: ISO from ClinVar PMID:24033266
- Ttr: disease progression, ISO PMID:20964562 | sexual dimorphism, ISO PMID:17683510
- Txn2: ISO from ClinVar PMID:28492532
- Txnl4a: ISO from ClinVar PMID:25741868
- Uba1: ISO from ClinVar PMID:25741868
- Ubr4: ISO from ClinVar PMID:25741868
- Uros: ISO from ClinVar PMID:25741868
- Ush1c (USH1 protein network component harmonin): ISO from ClinVar PMID:25741868
- Usp18: ISO from ClinVar PMID:25741868
- Utp4: ISO from ClinVar PMID:28492532
- Vcl: ISO from ClinVar PMID:17576681
- Vps33a: ISO from ClinVar PMID:25741868
- Vps33b (vacuolar protein sorting 33B): ISO from ClinVar PMID:25741868
- Vps45: ISO from ClinVar PMID:25741868
- Vwf: ISO from ClinVar PMID:11057846
- Wdr37: ISO from ClinVar PMID:25741868
- Wfs1: ISO from ClinVar PMID:12955714
- Wnk4: ISO from ClinVar PMID:25741868
- Wrn (Werner syndrome RecQ like helicase): ISO from ClinVar PMID:28492532
- Wt1: ISO PMID:27821145
- Xdh: ISO from ClinVar PMID:25741868
- Xpc: IAGP from MouseDO | susceptibility, ISO PMID:15700316
- Xrcc1: onset, ISO PMID:25584213 | severity, ISO PMID:17952468 | susceptibility, ISO PMID:16652158; ISO PMID:17531525; ISO PMID:19061777; 3 more
- Xrn2: susceptibility, ISO PMID:19915612
- Zc3h4: ISO from ClinVar PMID:25741868
- Zfhx3: ISO from ClinVar PMID:25741868
- Zfyve26: ISO from ClinVar PMID:25741868
- Zfyve27: ISO from ClinVar PMID:16826525

Genes annotated directly: ISO from ClinVar (5084):
1110038F14Rik, 1110059E24Rik, 1700003F12Rik, 1700016H13Rik, 1700030K09Rik, 1700034J05Rik, 1810030O07Rik, 1810055G02Rik, 2210408I21Rik, 2310011J03Rik, 2610028H24Rik, 2700049A03Rik, 3110040N11Rik, 3425401B19Rik, 4833420G17Rik, 4921517D22Rik, 4921536K21Rik, 4930447C04Rik, 4930503L19Rik, 5031439G07Rik, 5730455P16Rik, 6030458C11Rik, AA986860, Aacs, Aadat,
Aars1, Aars2, Aasdh, Aasdhppt, Aass, Aatf, Abat, Abca13, Abca2, Abca3, Abca5, Abca7, Abca8b, Abca9, Abcb1a, Abcb4, Abcb8, Abcc10, Abcc3, Abcc4, Abcc5, Abcc9, Abcd2, Abcd3, Abcf3,
Abcg1, Abhd11, Abhd12, Abhd16a, Abhd2, Abi1, Abi3, Abi3bp, Ablim1, Ablim2, Ablim3, Abr, Abraxas1, Abtb2, Abtb3, Acaca, Acacb, Acad10, Acadsb, Acap1, Acap3, Acbd5, Acbd6, Accs, Acer2,
Acer3, Ache, Acin1, Ackr1, Acly, Aco2, Acot7, Acox3, Acoxl, Acp5, Acrbp, Acsbg1, Acsf2, Acsf3, Acsl1, Acsl5, Acsl6, Acsm1, Acss1, Acss2, Acss3, Actb, Actr10, Actr1a, Actr1b,
Actr2, Actr3, Actr3b, Actr6, Actr8, Acvr2a, Acvr2b, Acyp2, Ada, Adad1, Adam10, Adam11, Adam17, Adam18, Adam2, Adam22, Adam32, Adam8, Adamts1, Adamts12, Adamts17, Adamts20, Adamts4, Adamts5, Adamts7,
Adamtsl1, Adamtsl3, Adarb2, Adat1, Adat2, Adck2, Adck5, Adcy1, Adcy2, Adcy3, Adcy4, Adcy6, Adcy7, Adcy8, Add1, Adgra3, Adgrb2, Adgrb3, Adgrd1, Adgre5, Adgrf1, Adgrf5, Adgrg6, Adgrl2, Adgrl4,
Adgrv1, Adh1, Adh5, Adhfe1, Adi1, Adprh, Adsl, Afap1l2, Afdn, Aff1, Afg2a, Afmid, Aftph, Agap2, Agbl1, Agbl2, Agbl4, Agbl5, Ager, Agfg2, Agk, Agl, Ago1, Ago3, Agpat1,
Agpat5, Agps, Agr2, Agr3, Ahctf1, Ahcyl1, Ahnak2, Ahr, AI597479, Aida, Aim2, Aimp1, Aimp2, Ajap1, Ak5, Ak7, Ak8, Akap1, Akap10, Akap11, Akap13, Akap6, Akap7, Akap8l, Akip1,
Akirin2, Akna, Akr1b10, Akr1d1, Akr1e1, Akt2, Akt3, Alas2, Alcam, Aldh16a1, Aldh18a1, Aldh1a2, Aldh1l1, Aldh1l2, Aldh3a1, Aldh3a2, Aldh3b1, Aldh3b3, Aldh4a1, Aldh7a1, Aldob, Alg3, Alg6, Alg9, Alkbh5,
Alkbh6, Alkbh8, Alms1, Alox15, Aloxe3, Alpk1, Alpk2, Alpl, Alppl2, Als2, Als2cl, Alx1, Alx3, Ambp, Amdhd1, Amhr2, Amigo2, Amot, Ampd1, Ampd2, Amph, Amt, Amy2a5, Amz1, Anapc1,
Anapc13, Anapc2, Anapc4, Anapc5, Angel1, Angel2, Angpt4, Angptl4, Ank1, Ank2, Ankfn1, Ankfy1, Ankle1, Ankrd10, Ankrd13c, Ankrd16, Ankrd23, Ankrd24, Ankrd27, Ankrd33, Ankrd34b, Ankrd44, Ankrd52, Ankrd53, Ankrd6,
Anks1, Anks1b, Anks3, Anks6, Anln, Ano2, Ano4, Ano7, Anp32e, Anxa3, Anxa4, Anxa5, Aoc1, Aoc2, Aopep, Ap1b1, Ap1g1, Ap2a1, Ap2m1, Ap3b1, Ap3d1, Ap3m2, Ap3s1, Ap5m1, Ap5z1,
Apba1, Apbb1, Apbb1ip, Apeh, Apex2, Api5, Aplnr, Aplp1, Apoc1, Apoe, Apoh, Apoo, App, Appl1, Aptx, Aqp5, Aqr, Ar, Araf, Arap1, Arap2, Arap3, Arf5, Arfgap3, Arfgef2,
Arglu1, Arhgap1, Arhgap10, Arhgap12, Arhgap15, Arhgap18, Arhgap21, Arhgap22, Arhgap24, Arhgap25, Arhgap26, Arhgap28, Arhgap29, Arhgap33, Arhgap35, Arhgap39, Arhgap4, Arhgap44, Arhgap45, Arhgef1, Arhgef10, Arhgef10l, Arhgef11, Arhgef12, Arhgef16,
Arhgef18, Arhgef19, Arhgef2, Arhgef25, Arhgef28, Arhgef39, Arhgef40, Arid1a, Arid1b, Arid2, Arid3a, Arid4b, Arih1, Arih2, Ark2c, Arl13b, Arl15, Arl4a, Arl6, Arl6ip4, Arl6ip6, Arl8b, Armc3, Armc5, Armc9,
Armcx4, Armh3, Armh4, Arnt, Arpc1a, Arpc2, Arpc3, Arpc5l, Arrb2, Arsb, Arvcf, Asah1, Asap1, Asap2, Asb13, Asb5, Ascc1, Ascc2, Ascc3, Asgr1, Asic2, Asic4, Asl, Asph, Asphd2,
Aspm, Astn1, Astn2, Asxl2, Atad1, Atad2, Atad5, Atf1, Atf6, Atf7ip, Atg10, Atg101, Atg16l1, Atg16l2, Atg2a, Atg2b, Atg3, Atg4a, Atg9a, Atic, Atl1, Atl2, Atp10a, Atp10b, Atp11a,
Atp11b, Atp11c, Atp12a, Atp13a4, Atp13a5, Atp1a2, Atp2a3, Atp2c1, Atp2c2, Atp5mc3, Atp6ap1, Atp6ap2, Atp6v0a1, Atp6v0a4, Atp6v0d1, Atp6v1a, Atp6v1b2, Atp6v1c1, Atp6v1c2, Atp7b, Atp8a1, Atp8a2, Atp8b2, Atp9b, Atrn,
Atrnl1, Atrx, Atxn2, Atxn2l, Atxn3, Atxn7, Atxn7l2, AU021092, AU022252, AU040320, Auh, Aup1, Aurkb, Avil, Avpr1a, Avpr2, Axdnd1, Azi2, Azin1, B020011L13Rik, B3galnt1, B3glct, B4galnt2, B4galnt3, B4galnt4,
B4galt5, B4galt7, Baat, Babam1, Babam2, Bace2, Bag6, Bahcc1, Baiap2, Baiap3, Bank1, Bap1, Bard1, Basp1, Batf, Bax, Baz2a, Baz2b, Bbs4, BC004004, BC005624, BC016579, Bcam, Bcar1, Bcar3,
Bcas3, Bche, Bckdhb, Bcl11a, Bcl2l12, Bcl2l13, Bcl9l, Bclaf3, Bco1, Bcr, Bdh2, Bdkrb2, Bdp1, Becn1, Bend7, Best3, Bet1, Bfsp1, Bhmt2, Bicc1, Bicd2, Bicdl1, Bicdl2, Bin1, Birc2,
Birc6, Blcap, Blk, Bltp1, Bltp2, Bltp3a, Bltp3b, Blvra, Blvrb, Bmp1, Bmp5, Bmp6, Bmp8a, Bmper, Bms1, Boc, Bod1l, Boll, Bora, Borcs5, Bphl, Bpi, Bpifa2, Bpifb2, Bpnt1,
Brat1, Brd3, Brd4, Brd7, Brdt, Brf1, Bricd5, Brip1, Brms1, Brms1l, Brsk1, Brwd3, Bsdc1, Bsg, Btaf1, Btbd7, Btf3, Btg2, Btn2a2, Bub1, Bub3, Bud23, Bysl, Bzw2, C130074G19Rik,
C2, C2cd2l, C2cd5, C7, C8b, C9orf72, Ca14, Ca9, Caap1, Cab39, Cables2, Cabp5, Cabyr, Cachd1, Cacna1a, Cacna1b, Cacna1e, Cacna1f, Cacna1g, Cacna1h, Cacna1i, Cacna2d1, Cacna2d3, Cacna2d4, Cacnb1,
Cacnb2, Cacng6, Cad, Cadm4, Cadps, Cadps2, Calb1, Calcoco1, Calm1, Calm2, Camk2a, Camk2d, Camkk1, Camta1, Camta2, Cand2, Canx, Capn1, Capn10, Capn15, Capn6, Capn7, Capn8, Capn9, Capns1,
Caprin2, Capstert, Capza2, Card14, Carf, Carmil1, Carmil2, Carmil3, Caskin1, Caskin2, Casp1, Casp12, Casp2, Cast, Castor1, Casz1, Cat, Catspere2, Cav1, Cbfa2t3, Cbl, Cblc, Cbs, Cbx3, Cbx5,
Cc2d1a, Ccar1, Ccdc102a, Ccdc106, Ccdc110, Ccdc112, Ccdc117, Ccdc124, Ccdc13, Ccdc134, Ccdc136, Ccdc141, Ccdc146, Ccdc148, Ccdc15, Ccdc150, Ccdc159, Ccdc172, Ccdc174, Ccdc175, Ccdc18, Ccdc24, Ccdc25, Ccdc27, Ccdc28b,
Ccdc30, Ccdc39, Ccdc40, Ccdc42, Ccdc57, Ccdc6, Ccdc63, Ccdc66, Ccdc74a, Ccdc85a, Ccdc88b, Ccdc93, Cchcr1, Ccl12, Ccm2l, Ccna2, Ccnb1ip1, Ccnd2, Ccndbp1, Ccne1, Ccne2, Ccnf, Ccnh, Ccni, Ccnk,
Ccnl2, Ccno, Ccs, Cct2, Cct3, Cct5, Cct6a, Cd151, Cd160, Cd163, Cd226, Cd244a, Cd276, Cd2ap, Cd300a, Cd34, Cd36, Cd3e, Cd46, Cd5l, Cd86, Cdadc1, Cdc123, Cdc16, Cdc23,
Cdc25a, Cdc25b, Cdc27, Cdc40, Cdc42, Cdc42bpa, Cdc42bpg, Cdc45, Cdc5l, Cdc7, Cdca2, Cdca3, Cdca4, Cdca7, Cdca7l, Cdh10, Cdh11, Cdh12, Cdh13, Cdh2, Cdh20, Cdh22, Cdh26, Cdh4, Cdh6,
Cdh7, Cdhr3, Cdk10, Cdk11b, Cdk13, Cdk14, Cdk18, Cdk5, Cdk5rap1, Cdk5rap2, Cdk5rap3, Cdk8, Cdk9, Cdkal1, Cdkl4, Cdkn2d, Cdo1, Cdon, Cds2, Cdx1, Cdyl, Cdyl2, Ceacam15, Cebpz, Celf3,
Celsr1, Cenpe, Cenph, Cenpl, Cenpm, Cenpp, Cenpq, Cenpt, Cenpv, Cenpw, Cep128, Cep131, Cep135, Cep15, Cep164, Cep170b, Cep192, Cep250, Cep290, Cep350, Cep41, Cep43, Cep57, Cep57l1, Cep70,
Cep72, Cep85, Cep95, Cept1, Cercam, Cerk, Cerkl, Cers2, Cers4, Ces1d, Ces4a, Cetn2, Cfap107, Cfap221, Cfap251, Cfap43, Cfap47, Cfap52, Cfap61, Cfap65, Cfap70, Cfap74, Cfap95, Cfb, Cgnl1,
Chaf1a, Chchd2l2, Chchd3, Chchd7, Chd1, Chd2, Chd3, Chd8, Chd9, Chdh, Chic2, Chid1, Chit1, Chl1, Chmp1a, Chmp4b, Chmp6, Chn2, Chodl, Chordc1, Chrm3, Chrna1, Chst7, Chst9, Chtf18,
Chtop, Chuk, Ciao2a, Ciapin1, Cib1, Cib2, Cilk1, Cip2a, Cit, Ckap5, Clasp1, Clasp2, Clasrp, Clca2, Clcn6, Clcn7, Cldn11, Cldn15, Cldn19, Cldnd1, Clec10a, Clec4d, Clec9a, Clint1, Clip1,
Clip4, Clk1, Clk2, Clk3, Clmn, Cln3, Clock, Clpb, Clspn, Clstn1, Clstn2, Cluh, Cmas, Cmc2, Cmip, Cmss1, Cmya5, Cnbd2, Cndp2, Cnfn, Cnga4, Cngb3, Cnih3, Cnksr1, Cnn1,
Cnn2, Cnnm1, Cnnm3, Cnot1, Cnot10, Cnot12, Cnot2, Cnot3, Cnot4, Cnot6, Cnot9, Cnppd1, Cnpy2, Cnr1, Cnst, Cntd1, Cntln, Cntn4, Cntn6, Cntnap3, Cntnap4, Cntnap5a, Cntrob, Coa8, Cobl,
Cobll1, Cog2, Cog3, Cog4, Cog7, Col11a1, Col12a1, Col14a1, Col15a1, Col16a1, Col17a1, Col18a1, Col19a1, Col1a2, Col22a1, Col24a1, Col28a1, Col3a1, Col4a1, Col5a1, Col5a3, Col7a1, Colec11, Colec12, Commd8,
Comp, Comtd1, Cop1, Copa, Copb1, Copb2, Copg1, Copg2, Cops3, Copz1, Coq4, Coq7, Corin, Coro1b, Coro1c, Cotl1, Cox15, Cox18, Cox6b1, Cox7a1, Cox7a2, Coxfa4, Cp, Cpb1, Cpd,
Cpeb1, Cpeb4, Cplane1, Cplane2, Cpm, Cpne3, Cpne4, Cpne6, Cpne8, Cpped1, Cps1, Cpsf3, Cpsf7, Cpvl, Cpxm2, Cpz, Cracdl, Crat, Crb2, Creb3l2, Crebzf, Creg1, Creld1, Creld2, Crem,
Crhr2, Crim1, Crisp2, Crisp4, Crispld2, Crls1, Crnkl1, Crot, Crppa, Crtac1, Crtam, Crtc1, Crtc2, Cry2, Crybg1, Crybg2, Crybg3, Csad, Csf1, Csf3, Csf3r, Csgalnact1, Csmd1, Csmd2, Csnk1g1,
Csnk2a2, Cspg4, Cspp1, Csrnp1, Cstf1, Cstf3, Ctag2l2, Ctcf, Ctdspl2, Ctif, Ctnna1, Ctnna2, Ctnnbl1, Ctnnd2, Ctps2, Ctsa, Ctsc, Ctse, Ctsf, Ctso, Ctsz, Cttn, Ctu2, Cuedc1, Cul2,
Cul3, Cul4a, Cul4b, Cul5, Cul7, Cul9, Cuta, Cux1, Cux2, Cwc22, Cwc27, Cwf19l2, Cxadr, Cxcl1, Cxcl15, Cxcl16, Cxcl3, Cxcr1, Cxcr2, Cyb561d1, Cyb5b, Cyb5d2, Cyb5r1, Cybc1, Cyfip1,
Cyfip2, Cylc1, Cyld, Cyp21a1, Cyp2b10, Cyp2c38, Cyp2c52-ps, Cyp2c65, Cyp2e1, Cyp2s1, Cyp46a1, Cyp4f18, Cyp4v3, Cyp51, Cyren, Cyth1, Cyth3, Cyth4, Czib, D2hgdh, D3Ertd751e, D430019H16Rik, D8Ertd738e, Daam2, Dab2,
Dact1, Daglb, Dancr, Dao, Dap3, Dapk1, Dapk2, Daw1, Dazap1, Dbi, Dbn1, Dbnl, Dcaf13, Dcaf15, Dcaf5, Dcaf8, Dcbld1, Dcbld2, Dcc, Dcdc5, Dchs2, Dck, Dclk2, Dclre1c, Dcn,
Dcps, Dctd, Dctn3, Dctn6, Dcun1d4, Dcxr, Ddb1, Ddc, Ddr1, Ddr2, Ddrgk1, Ddx1, Ddx11, Ddx18, Ddx19a, Ddx20, Ddx21, Ddx23, Ddx27, Ddx31, Ddx39a, Ddx42, Ddx46, Ddx49, Ddx54,
Ddx55, Ddx60, Decr2, Def8, Defb22, Defb25, Dek, Dele1, Dennd1a, Dennd1b, Dennd1c, Dennd2a, Dennd2b, Dennd2c, Dennd3, Dennd4b, Dennd4c, Depdc1a, Deptor, Derl1, Desi2, Dffb, Dgat2, Dgat2l6, Dgcr2,
Dgkb, Dgkd, Dgkg, Dgkh, Dgkz, Dhcr24, Dhrs11, Dhrs7, Dhrs7b, Dhrsx, Dhtkd1, Dhx16, Dhx32, Dhx33, Dhx34, Dhx35, Dhx36, Dhx40, Dhx57, Dhx8, Dhx9, Diaph1, Dido1, Dip2b, Dipk1b,
Dis3l, Dis3l2, Disp3, Dlg1, Dlg2, Dlg3, Dlg4, Dlg5, Dlgap1, Dlgap3, Dlgap4, Dlgap5, Dlx5, Dmac2l, Dmbt1, Dmpk, Dmrt2, Dmrt3, Dmtf1, Dmtn, Dmxl1, Dna2, Dnaaf1, Dnaaf10, Dnaaf11,
Dnaaf5, Dnaaf9, Dnah10, Dnah14, Dnah17, Dnah2, Dnah3, Dnah7b, Dnah9, Dnai1, Dnaja1, Dnaja3, Dnajb14, Dnajb2, Dnajb5, Dnajc1, Dnajc10, Dnajc11, Dnajc13, Dnajc17, Dnajc19, Dnajc21, Dnajc22, Dnajc27, Dnajc3,
Dnajc5g, Dnase1l3, Dnd1, Dnm1, Dnm1l, Dnm2, Dnm3, Dnmbp, Dock1, Dock10, Dock11, Dock2, Dock4, Dock5, Dock6, Dock7, Dock9, Dohh, Dolpp1, Donson, Dop1a, Dop1b, Dot1l, Dpf2, Dph7,
Dpp10, Dpp3, Dpp4, Dpp6, Dpp9, Dpy19l3, Dpy19l4, Dpysl2, Dpysl4, Dram1, Drc1, Drc11, Drc3, Drd4, Drg2, Drgx, Drosha, Dsc2, Dscam, Dscaml1, Dsn1, Dsp, Dstn, Dstyk, Dtna,
Dtx2, Dtx3l, Dtx4, Dus3l, Dusp11, Dusp12, Dusp19, Dusp22, Dusp3, Dusp5, Dvl1, Dvl2, Dym, Dync1i2, Dynlt1b, Dynlt4, Dynlt5, Dyrk2, Dzank1, Dzip3, E2f1, E2f3, E2f4, E2f7, Eaf1,
Eapp, Ebf1, Ebi3, Ece1, Ecpas, Ect2, Ect2l, Eda2r, Edaradd, Edc4, Edem1, Edem3, Edf1, Eed, Eef1akmt3, Eef1b2, Eef2, Eef2k, Eeig1, Eepd1, Efcab6, Efcc1, Efemp2, Efr3a, Efr3b,
Efs, Eftud2, Egflam, Ehbp1, Ehbp1l1, Ehd2, Ehhadh, Ehmt1, Eif1ad, Eif1b, Eif2ak1, Eif2ak3, Eif2b2, Eif2b4, Eif2b5, Eif2d, Eif2s2, Eif2s3x, Eif3a, Eif3b, Eif3e, Eif3i, Eif3j1, Eif3l, Eif3m,
Eif4a2, Eif4a3, Eif4b, Eif4e3, Eif4g1, Eif4g3, Eif5b, Elac2, Elapor1, Elapor2, Elavl2, Elf1, Elf3, Elk4, Ell, Ell3, Elmo1, Elmo3, Elmod1, Elof1, Elovl5, Elp1, Elp2, Elp4, Elp5,
Elp6, Emc1, Emc3, Emd, Emid1, Eml1, Eml2, Eml3, Eml4, Eml5, Emsy, Engase, Eno1, Enox1, Enox2, Enpep, Enpp2, Enpp3, Enpp5, Ensa, Entpd2, Entpd4, Entpd7, Entr1, Entrep1,
Entrep3, Ep400, Epas1, Epb41, Epb41l1, Epb41l2, Epb41l3, Epb41l4b, Epb42, Epc2, Epcam, Epdr1, Epg5, Epha1, Epha10, Epha4, Epha6, Ephb1, Ephb2, Ephb4, Ephb6, Ephx1, Ephx2, Ephx3, Epn3,
Eprs1, Eps15, Eps15l1, Eps8l1, Eps8l2, Epsti1, Epyc, Eral1, Erap1, Erbb4, Erc1, Erc2, Ercc3, Ereg, Erg, Ergic1, Eri3, Erich6, Erich6b, Erlin1, Erlin2, Ermap, Ern1, Ero1b, Esam,
Esco1, Esf1, Espl1, Espn, Esr1, Esr2, Esrp1, Esrra, Esrrb, Ess2, Esx1, Esyt1, Esyt2, Esyt3, Etf1, Etfb, Etfbkmt, Etl4, Etnk1, Etv1, Etv2, Etv3l, Evc, Evi5, Evi5l,
Evpl, Exoc1, Exoc2, Exoc3, Exoc3l4, Exoc4, Exoc5, Exoc7, Exosc10, Exosc2, Exosc5, Exosc7, Exosc8, Extl1, Eya2, Eya3, Eya4, Ezr, F11, F11r, F5, F8, Faah, Fabp4, Fabp6,
Fads2, Faf1, Faf2, Fam110a, Fam110b, Fam114a2, Fam120c, Fam135a, Fam13b, Fam151b, Fam161a, Fam168b, Fam171b, Fam177b, Fam184b, Fam193a, Fam204a, Fam234a, Fam234b, Fam241a, Fam3c, Fam76b, Fam78a, Fam81b, Fam89a,
Fancc, Fancd2, Fance, Fancg, Fancm, Fank1, Fap, Far1, Far2, Farp1, Farp2, Farsb, Fbh1, Fbl, Fblim1, Fbln1, Fbln5, Fbn1, Fbn2, Fbrs, Fbxl17, Fbxl20, Fbxl4, Fbxl5, Fbxo10,
Fbxo16, Fbxo21, Fbxo3, Fbxo31, Fbxo33, Fbxo4, Fbxo42, Fbxo7, Fbxo9, Fbxw11, Fbxw2, Fbxw7, Fbxw9, Fcgbp, Fcho1, Fcho2, Fchsd1, Fchsd2, Fcna, Fcrl1, Fcrl5, Fcrl6, Fcsk, Fdps, Fermt1,
Fermt2, Fes, Ffar4, Fgd2, Fgf2, Fgfr3, Fgg, Fhad1, Fhip1b, Fhip2b, Fhl1, Fhod3, Fibcd1, Fibp, Ficd, Fignl1, Fip1l1, Fis1, Fkbp7, Fkbp8, Fkbp9, Flacc1, Flcn, Flna, Flnb,
Flot2, Flt1, Flt3l, Flt4, Flywch1, Fmn1, Fmnl1, Fmnl2, Fmr1, Fn1, Fn3k, Fn3krp, Fnbp1, Fnbp4, Fndc3a, Fndc3b, Fnta, Focad, Folh1, Folr2, Fos, Fosb, Fosl1, Foxa3, Foxn2,
Foxo4, Foxp1, Foxp4, Foxr1, Frem2, Frmd8, Fry, Fryl, Frzb, Fsd2, Fst, Fstl5, Ftcd, Fto, Ftsj3, Fut8, Fxr1, Fxyd1, Fxyd4, Fyb2, Fyttd1, Fzd6, G2e3, G3bp1, G3bp2,
Gab2, Gab3, Gabbr1, Gabpa, Gabra2, Gabre, Gabrg3, Gabrr1, Gadd45g, Gadl1, Gak, Galc, Galk2, Galnt1, Galnt13, Galnt2, Galnt5, Galnt7, Galntl6, Ganc, Gapdh, Gapvd1, Garnl3, Garre1, Gart,
Gas7, Gata3, Gata4, Gatad2b, Gatb, Gatd3a, Gbe1, Gbf1, Gbp2, Gbp3, Gbp7, Gcc2, Gcdh, Gcfc2, Gch1, Gcn1, Gcnt1, Gcnt2, Gda, Gdap1, Gdap2, Gdi1, Gdpd3, Gemin5, Gemin8,
Get4, Gfap, Gfm1, Gfpt1, Gfpt2, Gfra1, Gfra3, Gfus, Ggcx, Ggh, Ggnbp2, Ggt5, Ghitm, Gigyf2, Gimap6, Gins2, Git2, Gjb4, Gk5, Glb1, Glcci1, Gldc, Gldn, Glg1, Gli1,
Gli3, Glmn, Glod5, Glrx, Glrx3, Gls, Glt1d1, Gm13377, Gm13754, Gm2048, Gm21411, Gm29788, Gm35938, Gm867, Gm9881, Gmfg, Gmpr2, Gnai1, Gnai3, Gnas, Gngt1, Gnl1, Gnl3l, Gnptab, Golga2,
Golga3, Golga4, Golga7b, Golph3, Golt1b, Gon4l, Gorasp2, Gosr1, Got2, Gp2, Gp6, Gpank1, Gpat2, Gpat4, Gpatch2l, Gpatch3, Gpatch4, Gpbp1, Gpc2, Gpd1l, Gpd2, Gphb5, Gphn, Gphr, Gpi1,
Gpld1, Gpm6a, Gpn1, Gpr107, Gpr161, Gpr179, Gpr180, Gprasp3, Gprc5b, Gprin2, Gps1, Gpsm1, Gramd1a, Gramd1b, Gramd1c, Gramd2b, Gramd4, Grb10, Grb14, Grb7, Greb1, Grhl1, Gria3, Grid1, Grid2,
Grik1, Grik2, Grin3a, Grin3b, Grip2, Grk2, Grk3, Grk4, Grk5, Grm4, Grm7, Grm8, Grn, Grsf1, Grxcr1, Gsap, Gsdmc2, Gsdmd, Gsdme, Gse1, Gsk3b, Gsta2, Gstcd, Gstm2, Gtf2b,
Gtf2e1, Gtf2h1, Gtf2ird1, Gtf3c4, Gtf3c5, Gtpbp1, Gtpbp10, Gtpbp2, Gtpbp3, Gtpbp4, Gtpbp8, Gtse1, Guca1b, Gucy1a1, Gucy1a2, Gucy1b1, Guf1, Gusb, Gxylt1, Gxylt2, Gys1, Gzmk, H2-Aa, H2-DMb1, H2-Eb1,
H2-M2, H2-Pa, H2-Q1, H2-T23, Haao, Hacd2, Hadhb, Hao1, Hap1, Hars1, Hars2, Haus7, Havcr1, Hax1, Hbs1l, Hc, Hck, Hcls1, Hcn1, Hcn2, Hdac1, Hdac10, Hdac2, Hdac3, Hdac4,
Hdac5, Hdac6, Hdac7, Hdac9, Hdc, Hdgfl3, Hdlbp, Heatr1, Heatr5a, Heatr5b, Heca, Hectd1, Hectd3, Hectd4, Hecw1, Hecw2, Heg1, Helb, Helq, Helz, Helz2, Hemgn, Hemk1, Heph, Herc1,
Herc2, Herc3, Herc6, Hexa, Hexd, Hey2, Hgs, Hgsnat, Hhip, Hid1, Hif3a, Hikeshi, Hinfp, Hip1r, Hipk2, Hira, Hjurp, Hk3, Hltf, Hmbox1, Hmbs, Hmcn1, Hmg20a, Hmg20b, Hmgb2,
Hmgcll1, Hmgcs1, Hmgn1, Hmgxb3, Hnf4g, Hnrnpa3, Hnrnpab, Hnrnpdl, Hnrnpk, Hnrnpll, Hnrnpm, Hnrnpr, Hnrnpul1, Homer3, Hook3, Hormad1, Hormad2, Hoxa1, Hoxa7, Hoxd8, Hoxd9, Hp1bp3, Hpcal4, Hpgd, Hpse2,
Hrg, Hs1bp3, Hsd11b2, Hsd17b14, Hsd17b8, Hsd3b7, Hsdl1, Hsdl2, Hsf2bp, Hsp90aa1, Hsp90b1, Hspa12a, Hspa13, Hspa4, Hspa4l, Hspa5, Hspa8, Hspbap1, Hspbp1, Hsph1, Htr2a, Htr7, Htra4, Htt, Hus1,
Huwe1, Hyou1, Ibtk, Ica1, Icam5, Ice1, Ice2, Icosl, Idh1, Idua, Ifi204, Ifi27, Ifi35, Ifi44l, Ifngr1, Ift140, Ift172, Ift20, Ift25, Ift43, Ift46, Ift52, Ift54, Ift56, Ift57,
Igdcc4, Igf1r, Igf2bp1, Igf2bp3, Igf2r, Igfbp6, Igflr1, Igfn1, Ighmbp2, Igsf8, Igsf9b, Iho1, Ik, Ikbkb, Ikbke, Il10ra, Il12rb2, Il16, Il17f, Il17re, Il18r1, Il1r1, Il1rap, Il1rapl1, Il20ra,
Il22ra1, Il31ra, Il36rn, Il5ra, Il6ra, Il6st, Il7, Il9r, Ildr2, Ilf3, Ilrun, Imp4, Impa2, Impdh2, Impg1, Incenp, Ing1, Ing4, Ing5, Inhbc, Ino80, Ino80c, Inpp4a, Inpp4b, Inpp5a,
Inpp5b, Inpp5j, Inpp5k, Insc, Ints1, Ints10, Ints11, Ints13, Ints15, Ints3, Ints6l, Ints7, Ints8, Intu, Ipo11, Ipo4, Ipo7, Ipo8, Ipo9, Ipp, Iqcb1, Iqcc, Iqce, Iqcg, Iqgap1,
Iqgap2, Iqgap3, Iqsec1, Irag2, Irak2, Irf5, Irf6, Irf9, Irx1, Irx3, Irx6, Isca1, Isca2, Isoc1, Isoc2a, Ist1, Itfg1, Itfg2, Itga1, Itga2, Itga2b, Itga7, Itga8, Itga9, Itgad,
Itgae, Itgal, Itgav, Itgax, Itgb1bp1, Itgb2, Itgb5, Itgb6, Itgb8, Itih2, Itih4, Itk, Itm2c, Itpkb, Itpkc, Itpr2, Itpr3, Itprid2, Itsn1, Itsn2, Ivns1abp, Iws1, Iyd, Izumo4, Jag1,
Jakmip1, Jam2, Jaml, Jhy, Jmjd8, Jtb, Kalrn, Kank2, Kank4, Kansl1, Kansl1l, Kansl3, Kars1, Kat14, Kat2a, Kat5, Katnal2, Katnb1, Katnbl1, Katnip, Kbtbd12, Kcnab1, Kcnab2, Kcnab3, Kcng4,
Kcnh1, Kcnh5, Kcnh7, Kcnj16, Kcnk10, Kcnk13, Kcnk9, Kcnma1, Kcnn1, Kcnn4, Kcnq1, Kcnq5, Kcnt1, Kcnt2, Kcnu1, Kcnv1, Kctd15, Kctd17, Kctd18, Kctd3, Kctd5, Kdelr1, Kdg4, Kdm1a, Kdm1b,
Kdm2a, Kdm3a, Kdm3b, Kdm4c, Kdm5b, Kdm5c, Kdr, Kdsr, Keap1, Kel, Khdc4, Khdrbs1, Khdrbs3, Khsrp, Kics2, Kif11, Kif13a, Kif13b, Kif15, Kif17, Kif18a, Kif18b, Kif1a, Kif1b, Kif20a,
Kif21a, Kif21b, Kif22, Kif2a, Kif2c, Kif3b, Kif9, Kifc1, Kifc2, Kin, Kitl, Kiz, Klc2, Klc3, Klf11, Klf6, Klhdc2, Klhdc4, Klhdc8b, Klhl12, Klhl13, Klhl17, Klhl2, Klhl21, Klhl24,
Klhl28, Klhl3, Klhl42, Klhl5, Klhl6, Klk12, Klk6, Klk7, Klkb1, Klrb1a, Klrc1, Klrd1, Kmt2a, Kmt2b, Kmt2c, Kndc1, Kng1, Kntc1, Kpna1, Kpna6, Kptn, Krabd3, Kri1, Krit1, Krr1,
Krt13, Krt18, Krt23, Krt39, Krt4, Krt6a, Krt6b, Krt78, Krt84, Krt86, Ksr1, Ksr2, Ktn1, Kyat3, Kynu, L1cam, L2hgdh, L3hypdh, Lad1, Lamb1, Lamb3, Lamc1, Lamc3, Lamp2, Lamp3

Identifier: DOID:1324
Synonyms: cancer of lung; cancer of the lung; lung cancers; MAP3K8-RELATED CONDITION; PPP2R1B-RELATED CONDITION; pulmonary cancer
Parent terms: is a respiratory system cancer; is a Lung Neoplasms
Child terms with annotated genes: bronchus cancer (2288); lung carcinoma (2297); pulmonary blastoma (5); adenosquamous lung carcinoma (1); pulmonary neuroendocrine tumor (2); lung metastasis (33)
